regulation of extracellular matrix disassembly
Homo sapiens, Harmonizome dataset GO Biological Process Annotations

Any process that modulates the rate, frequency or extent of extracellular matrix disassembly. Extracellular matrix disassembly is a process that results in the breakdown of the extracellular matrix. (Gene Ontology, GO_0010715)

Link: http://amigo.geneontology.org/amigo/term/GO:0010715
Set type: biological process
Association: gene-biological process associations from curated gene annotations
Measurement: association by literature curation

Genes (9):
- DPP4 (dipeptidyl peptidase 4)
- MELTF (melanotransferrin)
- FGFR4 (fibroblast growth factor receptor 4)
- ETS1 (ETS proto-oncogene 1, transcription factor)
- TGFB1 (transforming growth factor beta 1)
- CST3 (cystatin C)
- DDR2 (discoidin domain receptor tyrosine kinase 2)
- DDR1 (discoidin domain receptor tyrosine kinase 1)
- FAP (fibroblast activation protein alpha)
